Organism: Homo sapiens
Source: ChEA3 tissue library, all tissues
Content: genes co-expressed with the factor in samples of this tissue

Co-expressed genes (300):
SNRPD2 TMEM258 NOP10 UQCR10 SNRPG PSMB6 RPS14 LSM3 SSBP1 PET100 PSMB1 EXOSC8 SARNP ATP5PO LSM6 SEM1 ATP5MF TOMM5 PSMA2 COXFA4 RPL15 FKBP3 NDUFB6 SRP14 COA3
SUMO1 POLR2I CDC26 NDUFC1 MRPL13 RBX1 DPY30 PSMA4 ANAPC11 COX7A2 HAUS1 ATP5MJ NDUFS5 DGUOK SNRPD1 SNRPF ATP5MG TMA7 NDUFA13 MRPL51 POMP PSMA3 SLIRP HMGN3 PSMB5
COX6A1 C11orf58 ATP5PF SNRPE COX16 TRMT112 GINS2 SKP1 TPRKB POLR2G NDUFB3 MRPL22 ABRACL SNRPC BEX3 MRPS18C H2AZ1 NDUFB4 HPF1 EEF1E1 CKS1B NHP2 SF3B6 ENY2 VRK1
LSM5 ELOB HIKESHI LDHB NDUFB8 PCLAF C14orf119 UBE2V2 COMMD6 RAN PSMB2 NDUFA2 TIMM8B PARK7 CNIH4 TXNDC17 GMNN BANF1 RPL7 UQCC2 SUMO2 POLR2K ATP6V1G1 SS18L2 CIAO2A
CTC-487M23.8 ATP5MC1 NME1 TMA16 HMGB1 MRPL20 RPL36AL TMEM14B ACP1 HINT1 DNAJC19 SERF2 CDC123 ATP5MC2 MRPL1 RPL39L HELLS SSB RP4-613B23.5 DAD1 NDUFV2 POLR2F TMEM256 MRPL33 PDHB
NDUFA12 AIMP2 DNAJC8 HSPE1 RPL41 OSTC CHCHD3 PBDC1 SNRPB2 RPA3 RPP30 RTRAF SNRPD3 PSMA1 CETN3 PHPT1 TMEM97 NDUFA6 RFC4 C11orf98 UBE2N TIMCC SNRPN ROMO1 RBIS
SMIM26 MDH1 NDUFAB1 IMMP1L GTF3C6 MND1 NDUFB1 ATP5F1C MRPL50 SNURF MTF2 TATDN1 CHCHD5 UBE2T EXOSC7 CKS2 USP44 UQCRH MRPL32 BCCIP LAMTOR4 POLR3G GGCT RPL26L1 ILF2
ANAPC15 PRDX3 COPS8 UBL5 METTL5 RPL34 SRP9 NUDT5 LAMTOR2 LARP7 PRDX2 RPL36 RPS27 RPS19 TOMM6 RPLP1 HMGN2P4 TAF9 NBEAL1 RNF181 VPS29 KNOP1 COX6B1 TMEM14C MRPL14
FMC1 UQCRQ ZNF232 RPL21 SNRNP40 MAGOHB SELENOK CNBP RP11-977G19.10 TRAPPC2L PFDN5 UQCR11 TCEAL8 ATP5MK NR6A1 NDUFC2-KCTD14 NDUFB2 COA1 ZNF738 OCIAD2 PMS2P1 ITGB3BP ERG28 RPS27L COX7A2L
ZNF22 COMMD1 TERF1 RP11-196G11.1 KGD4 NDUFA8 MRPL11 NDUFAF4 COX5B LSM12 MICOS10 NDUFA1 RNF34 PSMD10 PSMA6 NUTF2 MRPL42 ZNG1F CCDC167 DCAF13 TIMM10 RNF7 RAMAC RPL31 PTMA
MRPS28 COX7C SDHD ERVMER34-1 CENPK NDUFAF2 SMIM30 ITGAE WDR83OS TMEM60 SPCS2 MRPL27 TMEM126B HDDC2 CENPN NDUFA11 CUTA PSMB7 UQCC5 DMAC1 CDK7 RPL18A CENPS-CORT LSM7 NDUFS4
PSMD14 TSLIG1 MAD2L1 TIMM13 SMIM20 CSRP2 IFT52 SINHCAF CLNS1A GTF2A2 UCHL3 ATP5PB PFDN4 RIDA MRPL18 C19orf53 CACYBP COX17 XRCC5 RPL35A MRPL39 MRPS9 COX8A TPI1 ARL3

Transcription factor: THYN1 (thymocyte nuclear protein 1)
